Micrurus tener microgalbineus: curated Gene Ontology annotations
Source: UniProt-GOA
Evidence codes: ISS sequence or structural similarity

mitochondrial inner membrane (cellular component, GO:0005743)
- MT-CYB (Cytochrome b): located in, ISS
